Organism: Homo sapiens
Source: Probes & Drugs

Targets (4):
- AURKA (aurora kinase A): cellular pActivity 6.47
- FLT1 (fms related receptor tyrosine kinase 1): cellular pActivity 6.68
- FLT3 (fms related receptor tyrosine kinase 3): cellular pActivity 7.92
- KDR (kinase insert domain receptor): cellular pActivity 6.89

Compound: BPR1J-097
